Disease: kidney angiomyolipoma
Species: Xenopus tropicalis
Database: Alliance of Genome Resources disease annotations
Identifier: DOID:8411
Synonyms: angiomyolipoma of kidney; renal angiomyolipoma
Parent terms: is a kidney benign neoplasm; is a angiomyolipoma
Evidence codes: IEA electronic annotation

Associated genes (1):
- mtor (mechanistic target of rapamycin kinase): implicated via orthology, IEA based on MTOR (Hsa)
